Phenotype: liver fibrosis
Species: Rattus norvegicus
Database: Rat Genome Database, Mammalian Phenotype annotations
Description: invasion of fibrous connective tissue into the liver, often resulting from inflammation or injury
Identifier: MP:0003333
Synonyms: hepatic fibrosis
Parent terms: is a abnormal liver morphology

Genes whose perturbation gives this phenotype (3):
- Nr1h4 (nuclear receptor subfamily 1, group H, member 4): PMID:15980055; PMID:19418582
- Ilk (integrin-linked kinase): PMID:16941698
- Smad3 (SMAD family member 3): PMID:14512875
